HOXD12 (homeobox D12)
Homo sapiens, ChEA3 tissue library, innate immunity

Content: genes co-expressed with the factor in samples of this tissue

Co-expressed genes (300):
RP11-285A15.1, RP11-497J7.1, USH1C, WFDC9, WASF1P1, C8A, NPAP1P6, OR2F2, FAUP2, KRTAP10-2, OR52H1, C4orf51, RP11-468N14.10, AC093166.3, MTCYBP29, GOLGA2P1, OR51P1P, AC009310.1, CACNA1S, USP17L6P, OR51A4, OR51A2, DEFB110, RP11-24P24.1, RP11-393N4.1,
RP13-526J3.1, AC097499.2, MTCO2P25, RP11-89A16.1, PRELID1P2, AC144838.2, AC005794.1, AC007274.2, CYP2A6, MTCO3P9, GSTA11P, OR10J7P, OR6C64P, OR2M2, RNF138P2, KRT127P, PPP1R10P1, MTCO2P8, OR51H2P, CYP2A13, OR1D2, SMR3A, MTCYBP1, AC073072.6, SPATA31D2P,
RP11-15J23.1, AC092601.1, RP11-154D9.1, PEX12P1, MTND4P1, RP11-33E15.1, RPL5P21, CH17-248H7.3, RP11-155N3.4, AP000435.3, MTND5P3, OR51C4P, OR2G6, OR4N5, RP11-434C1.5, AC018880.1, RP11-690C23.3, AC004911.2, YRDCP3, OR7E85P, KRTAP11-1, MTCYBP15, RCC2P5, RPL31P60, MTND4P27,
OR2T27, RP11-464I4.1, LRRC52, TAS2R16, OR5AZ1P, KRTAP10-3, WFDC6, RP11-74D3.2, BRWD1P2, PRSS45P, OR8B4, E2F4P1, OR13D2P, POM121L2, LCE6A, OR7E163P, RP11-305F5.2, RP13-278H16.2, OR51J1, MTCO1P45, AC016991.1, AC010967.1, OR52Z1, NKX6-3, CEACAMP9,
DEFB121, RP11-336N8.2, MTCO1P8, RP11-136I13.2, HDGFL1, TRAV9-1, HSPE1P14, RP5-905H7.7, OR8B1P, RP11-288D15.1, MTCO3P10, OR10D5P, IGHVIII-13-1, WIZP1, RP11-983C2.1, DGAT2L6, ENPP7P3, MTND4P22, MTND4P29, RP11-1003J3.1, MTND1P27, RP11-736K12.1, RP11-5P18.11, CDK2AP2P2, OR2AP1,
GARIN6, MTCO3P38, RP5-926E3.1, MTCO2P6, OR9G2P, RP11-2G17.1, MTND4P33, MTCYBP5, MTCYBP16, CYP4F24P, AC004866.3, NXPE4, PCNPP2, RP11-380D15.2, MTND6P2, OR10A4, AC018717.2, RP11-696F10.1, OR2G1P, RP11-338I24.1, RP11-281H11.2, ALG3P1, DEFB128, PHB1P17, RP4-666O22.3,
ZNF734P, ACTG1P13, MTATP6P14, RP11-382F24.1, RP11-812E19.13, SPATA31D5P, RP11-326I11.1, RP11-140I16.2, MTCO2P7, OR2M4, CTD-2613O8.1, TSPY10, OR52J3, TRIM64FP, MTCYBP24, MTND5P27, AADACL4, VN1R68P, OR52E5, CCER1, CTD-2089O24.2, RP11-454K7.2, OR6C5P, LELP1, RP11-629O19.1,
CUX2P1, AC009541.1, OR10W1, AC073464.6, SLC6A5, NOTCH2P1, MTCO1P48, TMCO5A, KB-1433G4.1, FAM197Y4, RP11-157F24.1, PRR30, DEFB106B, RP11-341A22.1, MTND5P24, OPN5, RP11-200A13.1, OR9Q2, OR7E5P, RP11-375A20.1, KLK5, RP11-12D5.4, AC010154.2, CYP4A26P, CABS1,
RP1-43O17.1, AC009947.2, IGKV3OR22-2, OR6N1, UGT1A5, OR5BH1P, USP9YP12, CSN2, LSM1P2, RFX6, AC011998.4, RCBTB2P1, AC007875.2, RP11-226P1.1, RP11-960H2.2, MYCLP1, CRYGN, GABRB2, OR3A4P, MRPL2P1, MTND4P8, OR11H3P, GMNC, TENT5D, AMTN,
MUC16, RP11-282M16.1, RPL18AP2, KLK8, HNRNPDLP2, OR51F4P, RPS15AP34, OR7E31P, MTND2P18, RP11-656A10.1, RP11-113C12.4, MTCO1P47, RP11-790I12.3, GABRP, OR2L8, MTCYBP7, OR9L1P, RP1-92C4.1, HNRNPA1P31, FRG2LP, CST2P1, NENFP3, RP11-147B8.4, RP11-956A19.1, OR8A1,
RP11-395C17.1, MTND5P30, MTCO3P31, MTND5P6, MTATP6P4, ZNF519P3, DUX4L52, RPL32P9, CIR1P1, MTND3P3, IQCF6, RP11-25L5.2, LL22NC03-102D1.16, RP11-463J7.1, CDY12P, CDY13P, CSTP2, AC007322.1, KRT9, USP17L16P, ZNF804B, OR2AT4, AC009237.6, OR11H2, OR10H4,
MTND5P13, RP11-810K23.10, RP5-824H1.1, ADGRG4, KRTAP10-12, OR2F1, MUC13, AC092570.4, TUBAP1, GUCY2EP, BCL9P1, HTR1A, SPATA31B1P, MTND4P21, GS1-590J6.2, RP11-104D21.2, GAMTP2, KRTAP2-4, RP11-457I16.4, RPS4XP18, RP11-296C13.1, RAB28P4, CSN3, MTCO2P18, APCS
